3,4-dihydroxyphenylacetaldehyde synthase activity
Drosophila melanogaster, Gene Ontology annotations

Catalysis of the reaction: L-dopa + O2 + H2O + H+ = 3,4-dihydroxyphenylacetaldehyde + CO2 + NH(4)+ + H2O2.

Identifier: GO:0106425
Synonyms: DHPAA synthase
Parent terms: is a carboxy-lyase activity
Aspect: molecular function
Evidence codes: IBA biological aspect of ancestor; IDA direct assay; IEA electronic annotation

Genes annotated directly (1):
- amd (alpha methyl dopa-resistant): enables, IDA PMID:21283636; IDA PMID:29037755; IEA; IBA
